trophectodermal cell fate commitment
Mus musculus, Gene Ontology annotations

The cell fate commitment of precursor cells that will become trophectoderm cells.

Identifier: GO:0001830
Synonyms: trophectoderm cell fate commitment
Parent terms: is a cell fate commitment; part of trophectodermal cell differentiation
Aspect: biological process
Evidence codes: IMP mutant phenotype

Genes annotated directly (1):
- Tead4 (TEA domain family member 4): acts upstream of or within, IMP PMID:18083014
